GO0019787 small conjugating protein ligase activity
Homo sapiens, miEAA, miRWalk GO mature

microRNAs (7):
- hsa-miR-10a-5p
- hsa-miR-155-5p
- hsa-miR-17-5p
- hsa-miR-423-5p
- hsa-miR-425-5p
- hsa-miR-484
- hsa-miR-615-3p
